Organism: Homo sapiens
Source: Harmonizome
Sets of proteins targeted by drugs by data aggregation

GASTRIN IMMUNOTOXIN: GAST
SIPONIMOD FUMARIC ACID: S1PR1
DUAL VEGFR/PARP INHIBITOR 14B: PARP1, KDR
GSK-256066: PDE4C, PDE4A, PDE4B, PDE4D
DIPROPYLDOPAMINE HYDROBROMIDE: KDM4E
COMPOUND 17 [PMID: 38325398]: CDK2
ZICONOTIDE: CACNA1B
MLN-120B: IKBKB
MSC2032964A: MAP3K5
CALCIUM GLUCONATE: CTSC, CEACAM5, PTH, PRL
NCX-4016: COX8A
ALPHA GLUCOSIDASE: M6PR, MGAM, GAA
BROMPHENIRAMINE: HRH1, EHMT2
  Pheniramine in which the hydrogen at position 4 of the phenyl substituent is substituted by bromine. A histamine H1 receptor antagonist, brompheniramine is used (commonly as its maleate salt) for the symptomatic relief of allergic conditions, including rhinitis and conjunctivitis. (Chemical Entities of Biological Interest Ontology, CHEBI_3183)
ANILERIDINE PHOSPHATE: OPRK1, OPRM1
BORIC ACID: ESR1
  A member of the boric acids that has formula BH3O3. (Chemical Entities of Biological Interest Ontology, CHEBI_33118)
SM-130,686: GHSR
S-14671: HTR1A
GSK-2018682: S1PR5, S1PR1
VASCULAR DISRUPTING AGENT BNC105P: TPPP
ROR1 CAR-SPECIFIC AUTOLOGOUS T-LYMPHOCYTES: ROR1
[ARG14LYS15]N/OFQ: OPRL1
CENICRIVIROC: CCR5, CCR2
T-98475: GNRHR
[125I]SB-236636: PPARG
BAY-1093884: TFPI
LAROTRECTINIB: NTRK3, NTRK1, NTRK2
METAPHIT METHANESULFONATE: MITF, GLP1R, IDH1, EHMT2
LOMEFLOXACIN: TOP2A, EHMT2
AMINOSALICYLIC ACID: DHFR, PTGER2
VIOMYCIN SULFATE: MRPL36, RPSA

Collection: DGIdb Drug Targets 2026
